# PD090948

Organism: Homo sapiens
Source: Probes & Drugs

Targets (5):
- SLC6A4 (solute carrier family 6 member 4): biochemical pActivity 8.05; cellular pActivity 6.41
- ADRA1D (adrenoceptor alpha 1D): biochemical pActivity 6.09
- ADRA1A (adrenoceptor alpha 1A): biochemical pActivity 6.09
- ADRA1B (adrenoceptor alpha 1B): biochemical pActivity 6.09
- HTR1A (5-hydroxytryptamine receptor 1A): cellular pActivity 7.8
